# gluconeogenesis

Organism: Candida dubliniensis CD36
Source: Gene Ontology annotations
Aspect: biological process
Evidence codes: IEA electronic annotation

The formation of glucose from noncarbohydrate precursors, such as pyruvate, amino acids and glycerol.

Genes annotated directly (1):
- PCK1 (phosphoenolpyruvate carboxykinase): acts upstream of or within, IEA

Identifier: GO:0006094
Synonyms: glucose biosynthesis; glucose biosynthetic process
Parent terms: is a glucose metabolic process; is a hexose biosynthetic process
